Red cells, Foot
Mus musculus, singleCellBase

Subtypes: Red blood cells
Papers: Single-cell transcriptomic analysis identifies extensive heterogeneity in the cellular composition of mouse Achilles tendons
Tissue: Foot

Markers, PMID 32877217 (3):
Hba-a1, Hba-a2, Hbb-bt
